ARID3A (AT-rich interaction domain 3A)
Homo sapiens, ChEA3 tissue library, liver

Content: genes co-expressed with the factor in samples of this tissue

Co-expressed genes (300):
IGF2BP1, HIC2, TRIM71, DAGLA, CLDN6, PLAGL2, TYRO3, LMTK3, TM9SF4, USP11, SRC, ATXN7L3, FRAS1, LRRC1, DUSP9, AP3D1, TUBB2B, IGF2BP2, PLCXD1, VANGL2, LLGL1, CIB2, HIF3A, IGSF3, CARM1,
PYCR1, VAT1, ABCC10, ITM2C, ARID3B, ACAP3, DSP, PRMT2IP, NT5DC2, NLRP2, FOXP4, PGAP6, RAB3D, ITPKA, SPRING1, CMTM4, PIK3R2, CASKIN1, NEU1, VIL1, MAGED2, STX3, PLEKHG6, ACLY, ARHGEF18,
CADM4, CUL7, RNF224, DVL2, PACSIN2, MEX3D, ALDH18A1, SMARCA4, RP5-1187M17.10, CASK, MDFI, CDKN1C, PI4KAP2, MIER2, RHOBTB2, DSC2, ALPK3, GFPT1, CCNJ, HNRNPA0, SALL4, TRIM24, ATP7B, FZD5, SOX4,
TTYH3, CCDC183, PCDHB2, MANBA, IWS1, PRDM16, TCAF1P1, KHSRP, PLPPR3, EPHB4, EIF3C, MACROH2A2, FMOD, CENPVL3, SLC34A3, NEDD4L, ZNF607, CNOT11, CDK16, FBXL12, EDA, PRAG1, APLP2, SKP2, AFP,
PKDCC, SUCO, LHFPL2, DAPK3, PAPSS1, APBB1, GUCY2D, IGF2, SREBF2, C1QL2, GPC3, MAZ, ESRP1, MAP2K2, DGKK, MAGED4, MORF4L2, CREB3L2, KIF1C, DDB1, CD276, STK35, TMEFF1, ATXN2L, CKB,
PCDHA10, SBK1, PRIMA1, ST8SIA2, CDX2, SEPTIN9, FAR2P1, SPINDOC, GRIP1, GAL3ST3, CCDC8, MAGED4B, BMF, RP11-350D17.3, YTHDF1, BRSK1, RPN2, BRSK2, MAGED1, TRIM6, ZBED4, KDM5C, PVR, CTB-50L17.10, ZNF48,
RPAP1, DUSP13B, HK2, ROBO1, HTR1E, FAM220CP, SLC7A6, SPMIP5, DUSP15, SSC4D, GTF3C1, NPC1, MYH10, TTLL4, GGA2, EXOC7, CNKSR1, RBBP8NL, CAMSAP3, SOX12, ZNF204P, PCDHA14, NECTIN2, GTF3C2, SMARCB1,
MEX3C, ZNF711, LRRC41, CPSF4, FLII, BCAM, RANBP3, MAGEE1, GBF1, USP22, PCDHA7, MARS1, PLCD1, CTSV, RBM15B, CTNNB1, RPRM, CDC42BPG, PIAS4, CABLES2, DNASE1, LRTM2, DHX38, CTD-2224J9.8, ZNF391,
IGF2R, TRIP10, ZNF516, IGDCC4, BRPF3, RAB11FIP3, SMIM10L2A, TEAD3, FNBP1L, GOLGA2P7, KDM5B, STK25, ADM2, ROBO2, SLC3A2, ZNF614, DBN1, NFYA, GLG1, SPINT1, MAP4K4, TRPC4AP, PRR23D2, KLHL14, NALF2,
MTA3, BNIP5, DNMT3B, PLEKHA8, THOC5, LIG3, KHNYN, EFNA2, SLC12A4, AXIN1, ZNF853, XKRX, HEPH, PRKCSH, PCDHA12, NAALAD2, MARCKS, SLC39A7, P2RY6, SESN2, ADAM2, CDS1, PRKCZ, KCNK12, ZDHHC7,
HCN4, SLC39A10, CASTOR2, RCOR2, KDELR1, ADGRD1, CSNK1G2, KIF26B, GNAS, CPNE1, MICALL1, CTPS2, NSUN7, SND1, COL4A6, PCDHA11, PRR23D1, MAP3K9, CCDC120, RNASEH1P1, MEX3A, ATP5MF-PTCD1, AC104131.1, SACK1B, F2RL1,
SCAMP4, DMRTC1B, MOGS, SYT6, ZFP42, MEGF8, ROR2, SRSF12, SLIT3, APOA4, PCDHA2, OLFML3, CRACD, TNPO2, KIF1A, KLF2P1, CPSF1, RGS9BP, PBX2, GOLGA3, GATA5, RCC2P6, FGFR4, ZNF423, CYP2W1
